Organism: Xenopus laevis
Source: Gene Ontology annotations
Aspect: biological process
Evidence codes: ISS sequence or structural similarity

Genes annotated directly (1):
- plk4.L (polo like kinase 4 L homeolog): acts upstream of or within, ISS

GO term: positive regulation of centriole replication
Any process that activates or increases the frequency, rate or extent of centriole replication.
Identifier: GO:0046601
Synonyms: up regulation of centriole replication; up-regulation of centriole replication; upregulation of centriole replication
Parent terms: is a regulation of centriole replication; is a positive regulation of cytoskeleton organization; is a positive regulation of cell cycle process; is a positive regulation of organelle assembly
Regulates: positively regulates centriole replication
